# oxidoreductase complex

Organism: Rattus norvegicus
Source: Gene Ontology annotations
Aspect: cellular component
Evidence codes: IEA electronic annotation; ISO sequence orthology; ISS sequence or structural similarity

Any protein complex that possesses oxidoreductase activity.

Genes annotated directly (4):
- Cbr4 (carbonyl reductase 4): part of, ISS; IEA; ISO
- Hsd17b8 (hydroxysteroid (17-beta) dehydrogenase 8): part of, ISO
- Ldha (lactate dehydrogenase A): part of, ISO
- Ldhb (lactate dehydrogenase B): part of, IEA; ISO

Further genes annotated to more specific terms (162):
AABR07067762.1, Abhd11, Acacb, Amt, Bckdha, Bckdhb, Bckdk, Cat, Cox4i1, Cox4i2, Cox5a, Cox5b, Cox6a1, Cox6a2, Cox6b1, Cox6b2, Cox6c, Cox7a1, Cox7a2, Cox7a2l, Cox7b, Cox7b2, Cox7c, Cox7cl1, Cox8a,
Cox8b, Cox8c, Coxfa4, Cyb5b, Cyb5r3, Cyba, Cybb, Cyc1, Dbt, Dhtkd1, Dlat, Dld, Dlst, Duox1, Duox2, Duoxa1, Duoxa2, ENSRNOG00000066702, ENSRNOG00000069283, ENSRNOG00000069425, ENSRNOG00000070267, ENSRNOG00000070521, Gcsh, Gcshl1, Gldc,
Gmpr, Gmpr2, Hadha, Hadhb, Idh3a, Idh3b, Idh3g, Kat2a, Kgd4, LOC100361008, LOC120094308, LOC120097699, LOC120099907, mt-Co1, mt-Co2, mt-Co3, mt-Cytb, mt-Nd1, mt-Nd2, mt-Nd3, mt-Nd4, mt-Nd4l, mt-Nd5, mt-Nd6, Mtarc1,
Ncf1, Ncf2, Ncf4, Ndufa1, Ndufa10, Ndufa10l1, Ndufa11, Ndufa12, Ndufa13, Ndufa2, Ndufa3, Ndufa5, Ndufa6, Ndufa7, Ndufa8, Ndufa9, Ndufab1, Ndufaf2, Ndufb1, Ndufb10, Ndufb11, Ndufb11b, Ndufb2, Ndufb3, Ndufb3l1,
Ndufb3l2, Ndufb3l3, Ndufb4, Ndufb4l1, Ndufb4l4, Ndufb5, Ndufb6, Ndufb7, Ndufb8, Ndufb9, Ndufc1, Ndufc2, Ndufs1, Ndufs2, Ndufs3, Ndufs4, Ndufs5, Ndufs6, Ndufs7, Ndufs8, Ndufv1, Ndufv2, Ndufv3, Nox1, Nox3,
Nox4, Noxa1, Noxo1, Ogdh, Ogdhl, P4ha1, P4ha2, P4ha3, P4hb, Pdha1, Pdha2, Pdhb, Pdhx, Pdk1, Pdk2, Pycr1, Rac1, Rac2, Rrm1, Rrm2, Rrm2b, Sdha, Sdhb, Sdhc, Sdhd,
Txnrd1, Uqcr10, Uqcr11, Uqcr11l1, Uqcrb, Uqcrbl1, Uqcrc1, Uqcrc2, Uqcrfs1, Uqcrh, Uqcrq, Yjefn3

Identifier: GO:1990204
Synonyms: oxidation-reduction complex; redox complex
Parent terms: is a catalytic complex
Child terms with annotated genes: glycine cleavage complex (6); ribonucleoside-diphosphate reductase complex (3); procollagen-proline 4-dioxygenase complex (4); NADH dehydrogenase complex (57); fatty acid beta-oxidation multienzyme complex (3); NADPH oxidase complex (16); alpha-ketoacid dehydrogenase complex (19); isocitrate dehydrogenase complex (NAD+) (3); respiratory chain complex II (succinate dehydrogenase) (4); respiratory chain complex III (14); respiratory chain complex IV (26); catalase complex (1); thioredoxin-disulfide reductase complex (1); GMP reductase complex (2); pyrroline-5-carboxylate reductase complex (1); nitric-oxide synthase complex (3)
